GO term: triose-phosphate isomerase activity
Species: Candidozyma auris
Database: Gene Ontology annotations
Description: Catalysis of the reaction: D-glyceraldehyde 3-phosphate = dihydroxyacetone phosphate.
Identifier: GO:0004807
Parent terms: is a intramolecular oxidoreductase activity, interconverting aldoses and ketoses
Aspect: molecular function
Evidence codes: IEA electronic annotation

Genes annotated directly (1):
- CJI97_002536: enables, IEA
